Relations of Homo sapiens BAZ2A in MSigDB transcription factor motif sets, through Pathway Commons

BAZ2A has its expression controlled by ATF4; BACH2; EBF2; ELF2; ETS1; ETS2; GTF2A1; GTF2A2; HNF4A; JUN; LEF1; MAFG; MAZ; MEIS1; MYOD1; NFE2; NFE2L1; NFE2L2; NHLH1; PAX4; REPIN1; SMAD3; SP1; SPZ1; SREBF1.
BAZ2A has its expression controlled by TCF12; TCF3; TFAP4; TP53; UBP1; ZIC2.